nervous system process (GO:0050877)
Drosophila melanogaster, FlyEnrichr library GO Biological Process GeneRIF Predicted zscore

Set type: genes predicted for the term from their co-expression with genes already linked to it

Genes (57):
- chn (charlatan)
- Sxl (Sex lethal)
- DCP2 (Decapping protein 2)
- heph (hephaestus)
- gogo (golden goal)
- mahe (maheshvara)
- aPKC (atypical protein kinase C)
- numb (numb)
- Pc (Polycomb)
- AGO1 (Argonaute-1)
- stan (starry night)
- Psi (P-element somatic inhibitor)
- fz (frizzled)
- CtBP (C-terminal Binding Protein)
- sn (singed)
- Mad (Mothers against dpp)
- nmo (nemo)
- Sdc (Syndecan)
- Sema2b (Semaphorin 2b)
- ed (echinoid)
- skd (skuld)
- chm (chameau)
- dlg1 (discs large 1)
- Eip75B (Ecdysone-induced protein 75B)
- elav (embryonic lethal abnormal vision)
- Atg1 (Autophagy-related 1)
- fz2 (frizzled 2)
- wde (windei)
- chif (chiffon)
- RhoGAPp190 (Rho GTPase activating protein p190)
- Rbfox1 (RNA-binding Fox protein 1)
- Ephrin (ephrin)
- Lar (Leukocyte-antigen-related-like)
- S (Star)
- noc (no ocelli)
- jing (jing)
- Utx (Utx histone demethylase)
- Ptp69D (Protein tyrosine phosphatase 69D)
- ewg (erect wing)
- Eph (Eph receptor tyrosine kinase)
- EcR (Ecdysone receptor)
- Galphao (G protein alpha subunit o)
- PDZ-GEF (PDZ domain-containing guanine nucleotide exchange factor)
- zld (zelda)
- PlexA (Plexin A)
- jvl (javelin-like)
- Ten-a (Tenascin accessory)
- pum (pumilio)
- Sema1a (Semaphorin 1a)
- Gug (Grunge)
- shg (shotgun)
- CadN (Cadherin-N)
- pod1 (pod1 coronin)
- PlexB (Plexin B)
- Cip4 (Cdc42-interacting protein 4)
- Kdm5 (Lysine demethylase 5)
- fs(1)h (female sterile (1) homeotic)
